Organism: Homo sapiens
Source: ChEA3 tissue library, muscle
Content: genes co-expressed with the factor in samples of this tissue

Co-expressed genes (300):
RP5-862P8.2, SFTA3, BARHL2, ZIC5, SPDYC, CKMT1B, MNX1, NKX2-1, IRS4, RP6-24A23.6, RADX, FANCD2, FOXB1, MAP7D2, NKX2-8, RPS2, PDX1, HOXD13, CRYGD, EXO1, ZIC2, RBM11, FOXG1, CALCB, DLX4,
HMX2, MYT1, BEND4, NKX2-2, CKMT1A, CDC7, FOXC1, GSTM3P1, E2F2, FANCI, RFC5, CBY2, SLAIN1, CARMIL3, NUP210, ANKRD34B, RAB6D, GLB1L2, GLA, NKX2-4, RP11-746P2.3, PRDM13, CDT1, CDC25A, NMU,
GFI1, BLM, H2BW1, RNF138, UTF1, RP11-819M15.2, AP000936.1, CSNK1E, PRSS30P, DHFR, PARP1, MAPK8IP2, BARX2, ALG6, USP1, PLAC1, HAUS6, LMX1B, NUP62CL, FANCA, RPS4X, MAGEB2, FOXRED2, BEX5, CAMKV,
SCML2, SMC1A, RNASEH2A, NCAPG2, TP73, MAGEB18, PYGL, NUP205, DTL, CD19, PAX9, MRE11, CDC45, PRSS16, RFC3, ERO1B, BRCA1, FOXI3, ASF1B, NCAPD3, HMX1, RDM1, MYBL2, SCML1, HMGN2,
LARGE2, HOXD10, E2F6P4, AGK, BCOR, RHBDL3, POM121L2, ARHGEF39, AC007919.18, KLRG2, CASP2, NUP133, CDC6, MAD2L1, EN2, DMC1, TUBBP5, DFFA, CNPY1, RAD54L, PMAIP1, EMX1, POLE, ATAD5, RPL7L1,
LBR, GRID2IP, MCM4, GINS1, RFC2, ZIC3, ZWINT, HEY1, NKX1-2, EME1, MZT1, TICRR, EEF1G, SYNGR4, DDX11, SLC27A2, CDK2, POU3F2, DCLRE1A, MCM10, MMD2, ZBTB33, MAP7, DIS3, PRR14,
ERCC6L, TIMELESS, TTF2, P2RX2, DDX12P, RRP1B, HPRT1, SMIM45, MYO3A, DUSP9, COCH, ZGRF1, RP11-599J14.2, RUMY4, RRM2P3, UPF3B, AC091654.7, SEPTIN3, GNG4, KLC3, SP9, RAD51AP1, CRYGFP, SDE2, ZNF24,
ACAD11, GTPBP3, CCSAP, PCNA, NEMP1, MCM3, YWHAE, VHL, HOXA5, SLC35B4, DARS2, PRELID1P1, NHLH2, HOXB9, PRC1, NR2E1, SNX10, TMEM106C, GPR180, DHRS2, TROAP, NUSAP1, GLO1, FAM199X, NKRF,
RBBP4, HACD3, HELLS, MCM2, KRT222, RPL36A, POLA2, TCOF1, RP11-22B23.1, COL6A4P1, RBBP7, KNTC1, RPL4, HMGN2P31, ARPIN, RECQL4, DONSON, BORA, SRP9, PKMYT1, RP11-889L3.4, ESPL1, HDAC1, EDARADD, BRIP1,
FBXO5, SLITRK5, SPINK2, YARS1, RBM26, CDCA5, MCOLN3, LIG1, IFT56, ARF1, NUP155, GPR160, AD000091.3, SASS6, RHOXF1P3, FLT3, ARHGAP8, NCAPH, FOXM1, SHISA8, RUMY2, RPL7A, DSN1, RPRD1A, GLDC,
FIRRM, IQGAP3, HMGN1, RPL39, CDK1, RUMY1, SERBP1, DEPDC1, CLPSL2, SLC25A35, ITPRIPL1, CHTF18, MIS18A, FIGNL1, RFC4, RNF40, FMR1, ASNS, CEP135, FEN1, NEIL3, ESX1, MOSPD1, HNRNPA1, GPR27,
KCTD19, XXBAC-BCX105G6.12, PLCH1, HMGN1P35, NUCKS1, RRM1, H1-0, GINS3, HMGN2P6, PHGDH, SMC4, SAXO5, RUNDC3B, POU4F1, C1orf35, AK7, HOOK1, OTX1, NEK2, ZCCHC12, ASNSP1, FANCG, SFXN1, CTCFL, DOC2A

Transcription factor: DMBX1 (diencephalon/mesencephalon homeobox 1)
